Disease: Wiskott-Aldrich syndrome
Species: Caenorhabditis elegans
Database: Alliance of Genome Resources disease annotations
Description: A syndrome that is characterized by abnormal immune system function and a reduced ability to form blood clots resulting from a decrease in the number and size of blood cell fragments involved in clotting (microthrombocytopenia).
Identifier: DOID:9169
Synonyms: Aldrich syndrome; eczema-thrombocytopenia-immunodeficiency syndrome; eczema-thrombocytopenia-immunodeficiency syndromes; IMD2; immunodeficiency 2; WAS
Parent terms: is a X-linked recessive disease; is a hemorrhagic disease; is a lymphopenia; is a Inherited Blood Coagulation Disease
Evidence codes: IEA electronic annotation

Associated genes (2):
- wip-1 (WH2 domain-containing protein): implicated via orthology, IEA based on WIPF1 (Hsa)
- wshc-4 (HEPN_LA2681 domain-containing protein): implicated via orthology, IEA based on Washc4 (Mmu)
